Organism: Homo sapiens
Source: ChEA3 tissue library, prostate
Content: genes co-expressed with the factor in samples of this tissue

Co-expressed genes (300):
SPINT1, SOWAHB, CRB3, TJP3, RHOV, RNF113A, JMJD7, CEBPA, ST14, PLEKHF1, RBBP8NL, TALDO1, ZNF524, TRAF4, RABGGTA, PYM1, NR1D1, OVOL1, SCAND1, EVPL, CXCL16, ASS1, PQBP1, CLDN4, RBM4,
PEX16, MRPS26, ZNF784, PHLDA3, EEFSEC, MYH14, GMEB2, BBC3, RASSF7, NUDT16L1, RAPGEFL1, CLDN7, MRPL41, UBALD2, MSX2, PWWP2B, RPL18, VMO1, SNAPC2, CNFN, ELMO3, CDK2AP2, YIF1B, CTD-2576F9.1, SERTAD3,
NRARP, ECHDC3, CBX8, SCO2, KRTCAP3, JUP, SIRT6, VPS25, ZNHIT2, LRSAM1, TRIR, SULT2B1, GCOM1, NR2F6, GRB7, SDHAF1, MRPL38, GPKOW, GARIN5A, YJU2, HSBP1L1, MIF, ENDOG, C19orf73, SDCBP2,
C11orf98, TMEM238, TICAM1, FA2H, PRR5-ARHGAP8, BRME1, METTL26, COQ9, PJA1, SSNA1, AP1M2, CTD-3138B18.4, ZNF750, HSD17B8, STAP2, IRX5, JPH1, PKP3, HMCES, EMC6, INTS15, DUOXA1, COX6A1, NHERF1, RP11-738O11.13,
NSMCE3, KRT23, GABRR2, R3HCC1, SYNE4, UBE2I, EPHB3, UQCC4, FAM174C, EMC9, ECH1, FARSA, SELENOO, OXLD1, MIGA2, VGLL1, POLDIP3, ESRRA, ZXDA, FLYWCH2, TST, MRPL54, ODAD3, TPRN, RPS19BP1,
TUT1, SP6, HARS1, MID1IP1, RPL19, NDUFA8, RPS15, COX6B1, SEC23B, NGDN, YARS2, CMAS, SPATA2L, IPPK, ZNF511, RAB25, CDKN2D, RPS9, GID8, SMN1, CH17-431G21.1, PEX12, NDUFB4, F8A3, FRAT2,
PSMD8, RPL18A, RMDN3, EPHX3, HRAS, RAB5C, BBLN, IMP3, ATP6V1F, N4BP3, STUB1, TNK1, NAA20, ZNF282, ZMYND19, ZCCHC3, THEM6, REEP4, PEX11G, MB, ATPAF2, NECTIN4, MRPL18, KRT10, MLX,
DGKQ, NOA1, AC018755.16, ETV2, SIGIRR, DPP7, WBP2, DUSP8, AC007325.4, SPINT2, EMD, DDX49, MYZAP, PBX4, THAP4, B3GNT8, CYSRT1, REPIN1, MRPL12, SMPD2, IRX2-DT, CXXC1, COPE, FOXQ1, SAP18,
MACROD1, RP11-178C3.1, ANTKMT, RPL29, PRKCD, ZNF653, HIGD2A, UFSP1, BCAP31, RIPK4, FAU, KRT13, MPG, SLC66A2, TMEM141, HCG4P3, TFAP2C, ZNF581, MTHFS, PSMC4, DEFB1, RPL27, RPL6, TTC9, RP11-314N13.10,
PDCD5, R3HDM4, FOXI2, SLC25A11, DNAL4, BLVRB, GDPD3, ABCF3, H1-10, POR, NDUFB11, OSER1, FAM50A, KRT16P3, LAGE3, PAGR1, DCXR, DYRK1B, PAM16, MLF2, RNF208, AF131216.1, ATF4, KCNK1, WFDC2,
KRT4, GSS, SSR4, ECI1, RPL8, PIR, CKMT1A, GATD3, TMPRSS4, CSTB, SF3B5, FHIP1A, ARF5, MPZL3, FBXW9, RBM10, ATP5F1C, GNB2, DUOX2, ACY1, CNNM4, ZNF837, ZNF408, NAA38, DEDD2,
BSPRY, DHPS, ACO2, ELF3, AIMP2, YJU2B, STBD1, GMIP, PEX5, KCTD5, ZNF565, AC011513.3, ADCK2, NACA, RAB20, NINJ1, PRDX2, TSG101, RPL35, CLPP, POLR2I, COX5A, HNRNPL, YWHAE, SDR39U1

Transcription factor: OVOL2 (ovo like zinc finger 2)
